Organism: Homo sapiens
Source: Rat Genome Database disease ontology annotations
Evidence codes: IAGP association of genotype and phenotype

Genes annotated directly (6):
- CIC (capicua transcriptional repressor): IAGP from ClinVar PMID:25741868
- FGFR2 (fibroblast growth factor receptor 2): IAGP from ClinVar PMID:10067911
- FOXG1 (forkhead box G1): IAGP from ClinVar PMID:19578037
- CHAMP1 (chromosome alignment maintaining phosphoprotein 1): IAGP from ClinVar PMID:23020937
- TP63 (tumor protein p63): IAGP from ClinVar PMID:25741868
- SPOP (speckle type BTB/POZ protein): IAGP from ClinVar PMID:25741868

Disease: phimosis
A condition in which the FORESKIN cannot be retracted to reveal the GLANS PENIS. It is due to tightness or narrowing of the foreskin opening.
Identifier: DOID:2712
Synonyms: Phimoses; tight foreskin; tight frenulum
Parent terms: is a penile disease
